Set: SKNBE2
Species: Homo sapiens
Database: Harmonizome dataset CCLE Cell Line Gene CNV Profiles
Description: The SK-N-BE(2) neuroblastoma cell line was established in November of 1972 from a bone marrow biopsy taken from child with disseminated neuroblastoma after repeated courses of chemotherapy and radiotherapy. (BRENDA Tissue and Enzyme Source Ontology, BTO_0002696)
Set type: cell line
Association: gene-cell line associations by copy number variation of gene across cell lines
Measurement: copy number variation by microarray

High copy number (291):
RNF128 PNPLA4 SHROOM2 WARS2 TBX15 BCAS2 CSDE1 NRAS DENND2C AMPD1 ICA1L MYCNOS MYCN LINGO2 DDT RBFOX3 LINC00622 ATP11A TUBBP5 ZNF697 TRMT61B SHLD2P1 EHD3 HSD3BP4 XDH
HAO2 HSD3B2 HSD3B1 CAPN13 MYADML PPP1CB KCTD5 CAPN14 GALNT14 FOSL2 PHGDH LOC100505716 SPDYA PCARE LINC01304 MIR4263 NT5C1B NT5C1B-RDH14 RDH14 DNMT3A BABAM2-AS1 DPY30 TSLIG3A NLRC4 YIPF4
SLC30A6 MSGN1 MIR4765 KCNS3 PLB1 LOC100271832 SRD5A2 ERVK13-1 CCDC121 LINC01115 CLIP4 LOC645949 KCNF1 ALKAL2 ACP1 TMEM18 SPAST RBKS MRPL33 LOC388942 OSR1 MIR4757 MIR1301 TOGARAM2 KCNG3
CDC42EP3 SUPT7L PXDN CIMIP5 MIR4261 SLC66A3 FLJ33534 CENPA SLC35F6 GEN1 RAD51AP2 SMC6 PDIA6 VSNL1 GTF3C2-AS1 EIF2B4 LINC02898 ATP6V1C2 NOL10 TAF1B TTC27 LOC100288911 MIR4429 SH3YL1 RASGRP3
SNORA80B ODC1 FAM110C GPN1 CYP1B1 POMC ALLC DTNB SLC4A1AP SPATA31H1 ZNF512 ATL2 MYT1L-AS1 MTA3 TPO LBH OXER1 HAAO PRR30 TCF23 PREB ABHD1 CGREF1 GPATCH11 CIMIP2C
CIB4 KCNK3 FEZ2 HEATR5B OST4 MPV17 SLC30A3 TRIM54 DNAJC5G UCN AGBL5 MAPRE3 TMEM214 GTF3C2 SLC5A6 YPEL5 STRN VIT LINC00486 ATRAID KLF11 CYS1 RPS7 RNASEH1-DT COLEC11
LINC00954 TTC32 CYP1B1-AS1 CPSF3 ITGB1BP1 IAH1 ASXL2 SNX17 BABAM2 RRM2 HNRNPLL MYT1L OTOF KHK EMILIN1 LOC100506274 KIF3C GRASLND CMPK2 RSAD2 RNF144A PKDCC APOB SNORD92 CEBPZ
CEBPZOS SULT6B1 NRBP1 GCKR IFT172 KRTCAP3 FNDC4 ADI1 RNASEH1 TRAPPC12 EIF2AK2 DPYSL5 HPCAL1 GRHL1 CAD PRKD3 NDUFAF7 QPCT GEMIN6 LOC375196 DHX57 MORN2 ARHGEF33 SOS1 PTRHD1
CENPO ADAM17 RMDN2 PPM1G ZNF513 FTH1P3 COX7A2L CDKL4 GDF7 LDAH LAPTM4A RAB10 CRIM1 HADHA SNORD53 E2F6 YWHAQ MIR4262 HSF2BP NTSR2 GREB1 KLHL29 ADCY3 DNAJC27 RHOB
EFR3B SELENOI DRC1 LOC400940 LRATD1 LINC01012 MAP4K3 GAREM2 LINC00487 MIR3125 ATAD2B FKBP1B SF3B6 TP53I3 MFSD2B WDCP SLC8A1 UBXN2A LINC00299 ID2 LPIN1 EML4 TMEM178A DNAJC27-AS1 SILC1
LOC728730 HADHB ADGRF3 LCLAT1 LOC100506474 TRIB2 HS1BP3 LINC00570 NCOA1 ROCK2 FAM228A PFN4 FAM228B LTBP1 THUMPD2 RASEF MIR558 SOX11 LINC01249 WDR43 ITSN2 KIDINS220 CYRIA ASAP2 OR2T29
TLE4 SDC1 UBQLN1 SLC8A1-AS1 IDNK FOXB2 PSAT1 ZFP36L2 LINC01126 TLE1 VPS13A-AS1 SNTG2 PUM2 MATN3 EIPR1 VPS13A

Low copy number (913):
LOC729950 LOC100129620 SACS PRSS57 FSTL3 SNRPD1 ESCO1 ITPR1 MLIP-IT1 UTS2B MIR320C1 MIR133A1 MIR1-2 ARHGAP6 CTDSPL MIB1 GREB1L SHANK3 ABHD3 RIMKLA PPCS ZMYND12 MST1P2 BCL11B ROCK1
MPL ELOVL1 MED8 CDC20 HYI PPIH YBX1 P3H1 C1orf50 CLDN19 LOC100129924 SVBP ERMAP ARTN ICE2 CROCCP2 GUCA2B DMAP1 CFAP57 CFAP144 C1orf210 TMEM125 TIE1 EBNA1BP2 CCDC24
SLC6A9 SZT2 B4GALT2 ATP6V0B ZNF691 CCDC30 KDM4A KDM4A-AS1 GATA6 DPH2 ZNHIT6 ODF2L CLCA1 TMCO2 RLF CAP1 SH3GLB1 MFSD2A LMO4 LINC01364 LINC01140 HMGN1 BRWD1-AS1 GBP1P1 TMEM53
KIF2C UROD GUCA2A MIR5584 MUTYH HPDL TOE1 LINC01144 AKR1A1 CCDC163 PRDX1 MMACHC HECTD3 SNORD55 SNORD38A SNORD38B SNORD46 RPS8 BEST4 BTBD19 PLK3 DYNLT4 EIF2B3 ZNF326 GEMIN8P4
ST3GAL3 TM2D1 LRRC8B LRRC8C-DT LRRC8C MIR4711 IPO13 CCN1 CLCA3P CYP2J2 PPT1 ZMPSTE24 COL9A2 MTF1 C1orf122 MANEAL YRDC EDN2 PITPNC1 SLFNL1 SLFNL1-AS1 CTPS1 CITED4 SCMH1 ZFP69B
ZNF684 SNORA55 BMP8A HEYL MYCL TRIT1 NASP CCDC17 RPS15AP10 SH3BGR TMEM69 GPBP1L1 KLHL27 NDUFS5 IFI44 NBPF1 EXO5 B3GALT5-AS1 GBP7 GTF2B KNCN MKNK1-AS1 PRKAA2 NSUN4 FAAH
UQCRH TSPAN1 LRRC41 LURAP1 POMGNT1 TACSTD2 DLEU2L KLF17 SLC2A1-DT ARMH1 PLPP3 IFI44L MIR5581 SNIP1 RSPO1 GNL2 DNALI1 EPHA10 MEAF6 AIRIM CDCA8 FOXD3 USP1 ALG6 L1TD1
PABPC4 SLC2A1 GET1 CLCA2 LHX8 SELENOF FHL3 UTP11 POU3F1 INPP5B SF3A3 MIR30E MIR30C1 NFYC-AS1 KCNQ4 SMAP2 MACF1 PPIE DNAJB4 GIPC2 LCA5L PIGK LINC00114 NT5C1A PSMG1
BRWD1 GBP5 ASB17 GBP2 GBP1 ACADM MIR4426 TMEM61 RBMXL1 PKN2 LOC100507634 MIR4422 ATPAF1 MOB3C EFCAB14-AS1 MKNK1 TEX38 C8B DMBX1 ZC3H12A GBP6 RAD54L MYSM1 RHBDL2 HFM1
CYP4B1 CYP4Z2P CYP4A11 TAL1 PDZK1IP1 CYP4Z1 FOXD2-AS1 FOXD2 FOXE3 CMPK1 ITGB3BP PPIEL MIR4794 FOXJ3 RPE65 DEPDC1 DLGAP3 ANGPTL3 ATG4C ZMYM1 PTCH2 ZMYM6 ANKRD13C-DT CTH MYCBP
RRAGC GJA9-MYCBP GJA9 BARHL2 CTAGE1 SKINT1L SNORD45A SNORD45C FUBP1 PTPRF NEXN HOOK1 C1orf87 GJB3 GJA4 GJB4 GJB5 ZFP69 KYAT3 MIR1262 SFPQ EPB41L5 HS2ST1 MIR3659 LINC01343
RPF1 GNG5 UOX RIMS3 ZZZ3 FSTL5 FAM151A DSCR4 DSCR8 DSCR10 CSF3R MSH4 MRPS15 OSCP1 BSND GBP4 FAM153A STK40 MNMIP1 EVA1B FYB2 SRSF11 ANKRD13C JUN LITATS1
ZNF644 TTC4 EFCAB14 LINC00853 CYP4A22 SERBP1 IL12RB2 EFCAB7 USP33 ZFYVE9 BTF3L4 KTI12 ORC1 CC2D1B PRPF38A COA7 SHISAL2A GPX7 TUT4 COL8A2 ADPRS C1orf216 CLSPN NCDN MIR3671
MIR101-1 MAP7D1 TMEM35B LOC653160 SMIM12 MIR4423 ZRANB2-DT ZYG11A ECHDC2 AGO1 PGM1 SNORD45B RABGGTB JUN-DT SSX2IP SAMD13 DIRAS3 GADD45A DNASE2B MCOLN3 NFYC IL23R MIR3117 INSL5 DENND2B
BMP8B ZMYM4 HPCAL4 MAST2 ETS2 RNU5D-1 RNU5E-1 ERICH3 ZP4 OXCT2 TTLL7 THRAP3 NOS2 MROH7 USP24 MIR4255 C8A PIN1P1 LRRC40 TEKT2 MROH7-TTC4 MIR761 RAB3B TXNDC12 CZIB
MAGOH CPT2 ZRANB2 MIR186 TESK2 TFAP2E PSMB2 ST6GALNAC5 SCAPER DDAH1 DOCK7 LINC00466 FPGT ZSWIM5 TRAPPC3 LOC646626 BCL10 C1orf52 LRRC8D DYNLT5 DSCR9 LYRM9 GNG12 MCOLN2 CLCA4
C1orf141 DNAI4 LRRIQ3 ADGRL4 PYY2 PPY2P KIAA0319L SLC13A2 SPAG5 PIGS SPAG5-AS1 RSKR UNC119 ALDOC FOXN1 LRRC42 LDLRAD1 TCEANC2 MRPL37 CYB5R5 MIR4781 TMEM59 YIPF1 IFT25 DIO1
SLC25A3P1 DMRTB1 PTGFR LOC100130331 LSM10 TTC22 MIR5095 ZNF362 MIR3605 PHC2 ZSCAN20 OMA1 LGALS9 RNF11 LOC100507564 PODN ZYG11B MIR4522 WSB1 ZRANB2-AS1 AGO3 AK4 DMRTA2 SYDE2 AGO4
SLC5A9 MIGA1 VPS26C TTC3 SLC35D1 CTBS SGIP1 MIER1 SLC46A1 SNORD42A SNORD4B NEK8 TLCD1 TRAF4 NLK KRT18P55 TMEM97 IFT20 TNFAIP1 SARM1 VMA12 MIR4723 VTN SEBOX ADGRL2
NDC1 TRIM62 AK2 AZIN2 TMEM54 HPCA HSD52 KCNJ15 HMGB4 TTC39A UBE2U OSBPL9 ERI3 RNF220 PRKACB RAVER2 LINC00907 MGC27382 POLDIP2 LPAR3 LINC01555 MIR4732 MIR451B MIR144 MIR451A
ERAL1 RPL23A SNORD42B RAB34 SNORD4A PROCA1 SUPT6H SDF2 BLTP2 CDCP2 LRP8 S100PBP FNDC5 RNF19B L3MBTL4 CSMD2-AS1 PCSK9 PARS2 FAAHP1 PIK3R3 CYP4X1 NRDC DAZL DPH3 OXNAD1
TBC1D3P5 CACHD1 DNAI3 GRIK3 KCNJ6 NHSL3 DHRS13 FLOT2 PHF12 SSBP3 YARS1 EPS15 STIL MIR3714 PSG11 PLCL2 LRRC7 TSLIG1 RBBP4 SCP2 ZBTB8B MIR563 SYNC CRYBA1 MYO18A
PIPOX FAM222B NFIA AKIRIN1 PRSS45P FGD5-AS1 MRPS25 DYRK1A FAM229A TSSK3 BSDC1 ROR1 ELAVL4 COL24A1 ZBTB8A LINC00692 OXSM MIR4270 NGLY1 SEZ6 BZW2 METTL6 EOMES SH3BP5-AS1 COL6A4P1
CAPN7 TINAGL1 ANKRD28 NR2C2 FAM167B HDAC1 MARCKSL1 CORO6 TP53I13 GIT1 ABHD15 MGST2 SGO1-AS1 SGO1 PP2D1 VENTXP7 LINC01226 BEND5 SATB1 PEF1 SUSD5 FABP3 LRRC3B COLQ NR1D2
MIR4442 TOP2B LINC00691 HACL1 NUFIP2 SPATA6 AZI2 CMC1 EAF1 DCDC2B MTMR9LP CCDC28B EIF3I IQCC TMEM234 HCRTR1 C1orf185 MIR128-2 RBSN FGD5 LCK ANKRD13B DNAJC6 PDCD6IP RAB5A
UBP1 SERINC2 CCK EPM2AIP1 MIR4791 TMPPE GPD1L FBXL2 ZCCHC17 SNRNP40 DCLK3 SLC22A13 OXSR1 THRB-AS1 MIR4792 EIF1B BTD TMEM39B MIR4741 MIR4254 RBBP8 PTP4A2 TXLNA NKAIN1 KRTAP2-3
SNORA7A RPL32 CCDC174 TMEM40 GRIP2 TRABD2B ACVR2B-AS1 RPSA SNORA62 SNORA6 SH3BP5 CSRNP1 MOBP XIRP1 CCR8 DHCR24 TNNI3K TYMS CLUL1 TYMSOS WDR48 GORASP1 ADCYAP1 CETN1 COL16A1
MIR4523 RFTN1 LINC00470 EFHB FLJ31662 LOC339862 MIR26A1 MYD88 CNN3 HHLA1 PLCD1 VILL ABCD3 KSR1 DYNC1LI1 CMTM6 CRTAP ZNF860 LSM3 XPC KHDRBS1 TRANK1 BLMH SLC6A4 NSRP1
MIR3184 MIR423 ACVR2B HIGD1A RPL14 ZNF619 ZNF621 ZNF620 KPNA6 HDAC11 USP14 SPOCD1 THOC1 NEK10 NKIRAS1 TBC1D29P TTC21A RPL15 CYP8B1 KRABD1 FAM194C SLC25A38 NDC80 FGGY AK5
FPGT-TNNI3K SS18L2 ADGRB2 METTL4 CHCHD4 ZBTB47 NKTR YES1 ACKR2 CCR4 KAT2B TIMP4 PTGER3 GOSR1 ANKRD20A5P RWDD3 ACAA1 DLEC1 LOC729970 F3 CMTM8 APRG1 TLCD4 PATJ CNOT10
ARHGAP29 STT3B ENTPD3 TMIGD1 CCDC13 KLHL40 CCDC13-AS1 SLC4A7 NUP210 LYZL4 CBX3P2 MIR3156-2 KANK4 NAPG KRTAP2-2 XCR1 ZNF662 CAND2 VAPA UBE2E1 KCNH8 CX3CR1 HIVEP3 POMGNT2 SEC22C
FGD5P1 SH3GL1P2 C1orf146 BTBD8 EPHX4 CIMAP2 GCLM MIR760 GFI1 PTBP2 CXADRP3 LOC100129046 CPD CYP4F35P CIDEA MIR2682 MIR137 WNT7A CHMP1B GOLGA4 CEP76 TAMM41 SCN10A OSBPL10-AS1 ROCK1P1
PTPN2 TXNDC2 SCN11A PSMG2 STAC POTEC CXCR6 TWSG1 TMEM43 RALBP1 EXOG AFG3L2 TUBB6 NDUFV2 SMCHD1 MIR885 EIF1B-AS1 MKRN2OS TSEN2 CRLF3 DNTTIP2 ZCWPW2 MYL12B CCR1 ABHD5
RAB12 LINC00620 TPRXL TRIM71 LINC00693 LINC00526 SNRK-AS1 SNRK FNBP1L HSP90B3P CDC7 MIR4526 EFCAB5 MIR137HG MPPE1 MLH1 ZNF445 TCAIM LRRFIP2 ZNF197 ZNF660 ZNF35 ZNF501 KIAA1143 ZNF502
ZKSCAN7 LOC727896 LPIN2 SEH1L ENTPD3-AS1 CCR9 CCR3 KRTAP2-1 HHATL PPP4R1 MECR PRELID3A SPIRE1 BRK1 SNORD103C FANCD2OS EMC3 CIDECP1 LOC401052 FANCD2 CLEC3B EXOSC7 CDCP1 ARPC4 TADA3
JAGN1 PRRT3-AS1 CIDEC CRELD1 PRRT3 IL17RE TAOK1 OGG1 BRPF1 CAMK1 CPNE9 MKRN2 VHL GHRL GHRLOS LINC00852 CCR2 CCR5 MIR5190 MIR3976 TMEM200C ESPNP CCRL2 PUM1 GASK1A
C17orf75 MIR632 LDLRAD4-AS1 SDC3 DLGAP1-AS1 LRRC37BP1 MIR548AA2 MIR548D2 CDK5R1 PSMD11 AKAIN1 LINC00667 DLGAP1-AS3
